Organism: Homo sapiens
Source: ChEA3, GTEx co-expression library
Content: the 300 genes whose expression follows the factor's most closely across GTEx samples

Co-expressed genes (300):
CYP11A1, CYP21A2, MAP3K15, SCARB1, KCNK3, STAR, FDX1, SOAT1, AS3MT, HSD3B2, FDXR, CYP17A1, MGARP, CYP11B1, LINC01807, AKR1B1, LINC01502, ALAS1, CYB5B, C2CD2, SLC16A9, LONP1, ABCB1, AMHR2, GSTA4,
CREBL2, RDX, ASB4, NR5A1, ZNF280A, LINC02691, MC2R, CLRN1, SLC23A2, MAP3K5, RBBP7, EPHX1, DHCR24, PYY2, CYP17A1-AS1, C1QTNF1-AS1, RMDN2, KLHL4, SLC47A1, GSTA3, CIMIP2B, KCNJ5, SLC8B1, ABCF3, RGN,
PPIAP46, LINC02363, RARRES2, MRAP, NR0B1, WHRN, KCNN2, CYB561A3, SCAP, GASK1B, LINC00887, ZSWIM5, TBX3, DDB1, GNS, ELP1, CYP21A1P, AQP11, TM7SF2, PORCN, ADGRV1, GALM, C8orf33, BABAM2, AADAC,
SREBF1, GSTA1, AOX1, GNPTG, TRIM24, HSPD1, NCBP2L, PLBD2, ALKAL2, LINC01778, PAPSS2, DLK1, IDH1, CTNNAL1, CTSA, SEMA6A, TMEM138, MCFD2, SLC40A1, PEX3, BST2, MCF2, PEBP1, ALAD, UROD,
TBC1D8B, LMBR1, HS2ST1, MRPL49, MCOLN3, SNTB1, FNDC4, KLHDC8B, HDHD3, TRUB1, AKAP7, KCNQ1, ZBED10P, PRDX3, CILK1, MYO7A, BORCS7, SNORA59B, ATR, TKFC, LEMD1-AS1, COX7A2L, MTRNR2L5, HSPE1, SAT2,
TMEM209, FBXO9, IFITM10, TMEM150C, POR, ACP1, PPIF, ABCC3, QPCT, FADS2, IREB2, DUSP16, HSPA9, SLC46A1, UNC119B, SIMC1, CHCHD2, NBPF1, CELA1, NRK, GRAMD1B, JADE3, GSTA5, ZNF836, MINAR1,
ZNF616, KCTD3, ZNF503-AS2, SULT2A1, LDLR, FAM43B, H3-7, TXN2, MGST1, TTC8, APOE, CCN3, PDGFD, QPRT, VWA5B2, PEG3, SMARCA1, DNAI3, PRLR, SLC16A2, ARHGEF40, NAT9, MSI2, MPV17, TRAPPC2L,
CERS2, LINC01814, CYP11B2, LRMDA, KIAA1958, LRRC61, TBC1D4, INHA, LINC02476, HDAC8, ALG14, PARP11, PEG10, ST8SIA5, VEPH1, ABCA1, MLEC, ING2, TUSC3, FANCL, ZMYM3, MISO1, USP51, NECAB3, VAPA,
SLC35F5, SH3BP5, NIT1, GRPEL1, MOCOS, C4B, SPTSSA, ARFGAP3, CAMK1, RIMS2, CCDC134, FBXO21, TSPAN12, ZNF75D, VSTM4, HELQ, ANKRD52, CACNA1D, STAMBPL1, MERTK, PABPC5, TPP1, NXPH1, ERN1, RBKS,
KCTD14, PCCB, PHACTR2, LDAH, TCEAL9, CDH12, RWDD4, MRPL33, LRRC58, ST3GAL5, SGSH, RXFP3, ZNF641, ABCD1, MORC4, SCML2, RBP1, PHF6, CLPTM1, GIPC2, MED12, HOXA5, HIBADH, RARS2, GPRC6A,
PABPN1L, GML, TMEM200A, KCNG3, ARMCX3, SMIM14, SERPINA5, TMEM106B, MINPP1, DDC-AS1, GOLM1, DNAJC12, SNORA63E, ECE1, LRRN3, TSFM, ALDH3A2, TRMT112, CIAO1, TPD52L1, UNG, PARP3, ACSF2, RABL3, MTFR1L,
TMEM221, AUH, CDKN1C, GNPDA1, EBP, GATA6, KCNK2, BAHD1, OSBP, SMIM10L2A, PBX3, PDSS2, ESR2, COA4, CPEB4, KIF16B, AP2M1, ELP6, VAT1, INTS9, MEG9, COX18, NEU1, CYP2W1, TCAF1

Transcription factor: ZNF275 (zinc finger protein 275)
